# RHEBL1

Organism: Homo sapiens
Source: miEAA, NPInter mature

microRNAs (24):
hsa-miR-199a-3p hsa-miR-2110 hsa-miR-371a-3p hsa-miR-30c-1-3p hsa-miR-595 hsa-miR-489-3p hsa-miR-1972 hsa-miR-4252 hsa-miR-30b-3p hsa-miR-3153 hsa-miR-661 hsa-miR-30d-3p hsa-miR-199b-3p hsa-miR-30e-3p hsa-miR-34b-3p hsa-miR-19b-1-5p hsa-miR-492 hsa-miR-648 hsa-miR-30a-3p hsa-miR-19a-3p hsa-miR-502-3p hsa-miR-198 hsa-miR-1915-3p hsa-miR-154-3p
